Organism: Homo sapiens
Source: miEAA, miRTarBase mature

microRNAs (75):
hsa-miR-1193, hsa-miR-1273h-5p, hsa-miR-129-5p, hsa-miR-1304-3p, hsa-miR-1306-5p, hsa-miR-1307-3p, hsa-miR-1343-3p, hsa-miR-1827, hsa-miR-1910-3p, hsa-miR-192-5p, hsa-miR-193b-5p, hsa-miR-197-3p, hsa-miR-19a-3p, hsa-miR-19b-3p, hsa-miR-204-5p, hsa-miR-211-5p, hsa-miR-215-5p, hsa-miR-216a-5p, hsa-miR-216b-5p, hsa-miR-2392, hsa-miR-23a-5p, hsa-miR-23b-5p, hsa-miR-2467-3p, hsa-miR-30b-3p, hsa-miR-3170,
hsa-miR-3174, hsa-miR-3192-5p, hsa-miR-335-5p, hsa-miR-3612, hsa-miR-3672, hsa-miR-3689a-3p, hsa-miR-3689b-3p, hsa-miR-3689c, hsa-miR-377-5p, hsa-miR-411-5p, hsa-miR-4257, hsa-miR-4284, hsa-miR-4287, hsa-miR-455-3p, hsa-miR-4638-5p, hsa-miR-4685-3p, hsa-miR-4772-3p, hsa-miR-4793-5p, hsa-miR-490-3p, hsa-miR-5196-3p, hsa-miR-5694, hsa-miR-5702, hsa-miR-6086, hsa-miR-6499-3p, hsa-miR-650,
hsa-miR-6511a-5p, hsa-miR-6516-5p, hsa-miR-660-3p, hsa-miR-6721-5p, hsa-miR-6741-3p, hsa-miR-6742-3p, hsa-miR-6749-3p, hsa-miR-6779-5p, hsa-miR-6780a-5p, hsa-miR-6783-3p, hsa-miR-6790-3p, hsa-miR-6807-5p, hsa-miR-6812-3p, hsa-miR-6821-3p, hsa-miR-6832-3p, hsa-miR-6832-5p, hsa-miR-6852-5p, hsa-miR-6855-5p, hsa-miR-6864-3p, hsa-miR-6890-3p, hsa-miR-6890-5p, hsa-miR-7851-3p, hsa-miR-8055, hsa-miR-937-5p, hsa-miR-939-3p

microRNA set: C6orf132
